Organism: Xenopus tropicalis
Source: Gene Ontology annotations
Aspect: molecular function
Evidence codes: IBA biological aspect of ancestor; IEA electronic annotation

Genes annotated directly (1):
- rpia: enables, IEA; IBA

GO term: ribose-5-phosphate isomerase activity
Catalysis of the reaction: aldehydo-D-ribose 5-phosphate = D-ribulose 5-phosphate.
Identifier: GO:0004751
Synonyms: 5-phosphoribose isomerase activity; D-ribose 5-phosphate isomerase activity; D-ribose-5-phosphate aldose-ketose-isomerase activity; D-ribose-5-phosphate ketol-isomerase activity; pentose phosphate isomerase (PPI); phosphopentoseisomerase activity
Parent terms: is a intramolecular oxidoreductase activity, interconverting aldoses and ketoses
